Gene list: sensory perception of mechanical stimulus (GO:0050954)
Species: Danio rerio
Database: FishEnrichr library GO Biological Process 2018
Set type: genes annotated to a Gene Ontology biological process

Genes (34):
- myo7aa (myosin VIIAa)
- tmie (transmembrane inner ear)
- whrnb (whirlin b)
- clrn1 (clarin 1)
- pdzd7a (PDZ domain containing 7a)
- si:ch73-23l24
- cdkn1ba (cyclin dependent kinase inhibitor 1Ba)
- pcdh15a (protocadherin-related 15a)
- pdzd7b (PDZ domain containing 7b)
- slc26a2 (solute carrier family 26 member 2)
- robo2 (roundabout, axon guidance receptor, homolog 2 (Drosophila))
- cdkn1bb (cyclin dependent kinase inhibitor 1Bb)
- dcdc2b (doublecortin domain containing 2B)
- whrna (whirlin a)
- tmprss3a (transmembrane serine protease 3a)
- adcy1b (adenylate cyclase 1b)
- trpn1 (transient receptor potential cation channel, subfamily N, member 1)
- slc44a1a (solute carrier family 44 member 1a)
- trpa1a (transient receptor potential cation channel, subfamily A, member 1a)
- lrp5 (low density lipoprotein receptor-related protein 5)
- cacna1da (calcium voltage-gated channel subunit alpha1 Da)
- col11a2 (collagen, type XI, alpha 2)
- tomt (transmembrane O-methyltransferase)
- ripor2 (RHO family interacting cell polarization regulator 2)
- cdh23 (cadherin related 23)
- atp2b1a (ATPase plasma membrane Ca2+ transporting 1a)
- sema5ba (sema domain, seven thrombospondin repeats (type 1 and type 1-like), transmembrane domain (TM) and short cytoplasmic domain, (semaphorin) 5Ba)
- otogl (otogelin-like)
- ush1c (Usher syndrome 1C)
- mecp2 (methyl CpG binding protein 2)
- ap1b1 (adaptor related protein complex 1 subunit beta 1)
- myo6b (myosin VIb)
- lhfpl5a (LHFPL tetraspan subfamily member 5a)
- trpa1b (transient receptor potential cation channel, subfamily A, member 1b)
